granular corneal dystrophy
Homo sapiens, Rat Genome Database disease ontology annotations

An epithelial-stromal TGFBI dystrophy that is characterized by progressive accumulation of deposits within the layers of the cornea.

Identifier: DOID:12318
Parent terms: is a autosomal dominant disease; is a epithelial-stromal TGFBI dystrophy
Child terms with annotated genes: granular corneal dystrophy 2 (1); granular corneal dystrophy 1 (1)
Evidence codes: IAGP association of genotype and phenotype

Genes annotated directly (1):
- TGFBI (transforming growth factor beta induced): IAGP from ClinVar PMID:28492532
